abnormal molar morphology
Mus musculus, Mouse Genome Informatics, Mammalian Phenotype annotations of single-gene genotypes

any structural anomaly of the most posterior teeth located on either side of the jaw, characterized by a large crown and broad chewing surface

Identifier: MP:0002689
Synonyms: abnormal molars
Parent terms: is a abnormal tooth morphology
Child terms with annotated genes: degenerate molars (1); abnormal molar crown morphology (21); decreased molar number (15); small molars (12); supernumerary molars (4); fused molars (2); abnormal molar root morphology (11); taurodontia (1); conical molar (2)

Genes whose perturbation gives this phenotype (23):
- Vwde (von Willebrand factor D and EGF domains): Vwde<em1Iwto>/Vwde<em1Iwto> PMID:34957547
- Runx2 (runt related transcription factor 2): Runx2<tm1Mjo>/Runx2<tm1Mjo> PMID:14688224
- Amelx (amelogenin, X-linked): Amelx<Rgsc888>/Y PMID:20067920
- Pax9 (paired box 9): Pax9<tm1Hpt>/Pax9<tm1Hpt> PMID:16236760; Pax9<tm1Hpt>/Pax9<tm1Rbal> PMID:16236760
- Dlx5 (distal-less homeobox 5): Dlx5<tm1Jlr>/Dlx5<tm1Jlr> PMID:10433912
- Ibsp (integrin binding sialoprotein): Ibsp<tm1Jeau>/Ibsp<tm1Jeau> PMID:25963390
- Bmp7 (bone morphogenetic protein 7): Bmp7<tm1.2Dgra>/Bmp7<tm1.2Dgra> PMID:19127565
- Evc (EvC ciliary complex subunit 1): Evc<tm1Jago>/Evc<tm1Jago> PMID:17660199
- Ostm1 (osteopetrosis associated transmembrane protein 1): Ostm1<om>/Ostm1<om> PMID:23160729
- Adamts2 (ADAM metallopeptidase with thrombospondin type 1 motif 2): Adamts2<tm1Prc>/Adamts2<tm1Prc> PMID:16556917
- Ngfr (nerve growth factor receptor (TNFR superfamily, member 16)): Ngfr<tm1Jae>/Ngfr<tm1Jae> PMID:9268129
- Wnt10a (WNT family member 10A): Wnt10a<tm1.1Smr>/Wnt10a<tm1.1Smr> PMID:28589954
- Fam20a (FAM20A, golgi associated secretory pathway pseudokinase): Fam20a<tm1Lex>/Fam20a<tm1Lex> PMID:22732358
- Gata3 (GATA binding protein 3): Gata3<tm1Gsv>/Gata3<tm1Gsv> PMID:34383890
- Eda (ectodysplasin-A): Eda<Ta>/Y PMID:5893447
- Satb2 (special AT-rich sequence binding protein 2): Satb2<tm1(cre)Vit>/Satb2<tm1(cre)Vit> PMID:16960803
- Notum (notum palmitoleoyl-protein carboxylesterase): Notum<Gt(OST172035)Lex>/Notum<Gt(OST172035)Lex> PMID:30622831
- Cpne7 (copine VII): Cpne7<tm1Parkj>/Cpne7<tm1Parkj> PMID:38105557
- Nfic (nuclear factor I/C): Nfic<tm1Rmg>/Nfic<tm1Rmg> PMID:12529411
- Enam (enamelin): Enam<tm1.1Jcch>/Enam<tm1.1Jcch> PMID:18252720; Enam<tm1.1Jcch>/Enam<tm1.1Jcch> PMID:24603688
- Edar (ectodysplasin-A receptor): Edar<dl>/Edar<dl> PMID:5361555
- Pitx2 (paired-like homeodomain transcription factor 2): Pitx2<tm2Jfm>/Pitx2<tm2.1Jfm> PMID:14623826
- Rps6ka3 (ribosomal protein S6 kinase A3): Rps6ka3<tm1.1Kry>/Y PMID:24416220

Further genes annotated to more specific terms (28):
Nectin1 Traf6 Ccdc154 Fgf10 Slc39a13 Msx2 Spry2 Grem2 Msx1 Dmp1 Fgfr2 Chuk Bcl11b Edaradd Ctnnb1 Sostdc1 Sp6 Nkx2-3 Fam20c Postn Lef1 Ambn am3 Ift88 Lrp4
Pou1f1 Lrp6 Src
